Orthopoxvirus vaccinia: curated Gene Ontology annotations
Source: UniProt-GOA
Evidence codes: IPI physical interaction

protein binding (molecular function, GO:0005515)
- p4c (Poxvirus A26L-like N-terminal domain-containing protein): enables, IPI with UniProtKB:P25391 PMID:17166913
- crmE (TNFR-Cys domain-containing protein): enables, IPI with UniProtKB:P01375 PMID:11878931; enables, IPI with UniProtKB:P01375 PMID:17681535
